Kinase: Pim3 (Pim3, proto-oncogene, serine/threonine kinase)
Species: Mus musculus
Database: PTMsigDB
Category: kinase substrate sites curated by PhosphoSitePlus

Substrates and sites (2):
- Bad (BCL2-associated agonist of cell death): S170; S112; T173; S96; T94; S155; S136
- Notch3 (notch 3): S1673
